Organism: Caenorhabditis elegans
Source: Gene Ontology annotations
Aspect: molecular function
Evidence codes: IDA direct assay; IEA electronic annotation

Genes annotated directly (5):
- amdh-1 (putative imidazolonepropionase): enables, IEA
- dhp-1 (Dihydropyrimidinase 1): enables, IDA PMID:11167013; IEA
- dhp-2 (Dihydropyrimidinase 2): enables, IDA PMID:11167013; IEA
- pyr-1 (Glutamine-dependent carbamoyl-phosphate synthase): enables, IEA
- try-8 (Peptidase S1 domain-containing protein): enables, IEA

Further genes annotated to more specific terms (5):
mrt-1, Y38F2AR.12, ZK697.8, R09H10.3, unc-33

GO term: hydrolase activity, acting on carbon-nitrogen (but not peptide) bonds, in cyclic amides
Catalysis of the hydrolysis of any non-peptide carbon-nitrogen bond in a cyclic amide.
Identifier: GO:0016812
Parent terms: is a hydrolase activity, acting on carbon-nitrogen (but not peptide) bonds
Child terms with annotated genes: dihydroorotase activity (1); dihydropyrimidinase activity (3); beta-lactamase activity (1); 5-oxoprolinase (ATP-hydrolyzing) activity (1); hydroxyisourate hydrolase activity (2); imidazolonepropionase activity (1)
